Organism: Homo sapiens
Source: miEAA, NPInter mature

microRNAs (40):
hsa-miR-103a-2-5p hsa-miR-105-3p hsa-miR-106a-3p hsa-miR-106b-3p hsa-miR-1184 hsa-miR-1205 hsa-miR-129-2-3p hsa-miR-1305 hsa-miR-140-3p hsa-miR-142-3p hsa-miR-143-3p hsa-miR-17-3p hsa-miR-20b-3p hsa-miR-302a-3p hsa-miR-3065-3p hsa-miR-30a-3p hsa-miR-30b-3p hsa-miR-30c-1-3p hsa-miR-30d-3p hsa-miR-30e-3p hsa-miR-3130-3p hsa-miR-320a-3p hsa-miR-320b hsa-miR-320c hsa-miR-320d
hsa-miR-365a-3p hsa-miR-365b-3p hsa-miR-421 hsa-miR-4275 hsa-miR-4429 hsa-miR-450b-3p hsa-miR-488-3p hsa-miR-501-3p hsa-miR-502-3p hsa-miR-513b-5p hsa-miR-519d-3p hsa-miR-526b-3p hsa-miR-7-1-3p hsa-miR-7-2-3p hsa-miR-93-3p

microRNA set: CISD1
